Organism: Homo sapiens
Source: DSigDB
Evidence: PubChem bioassay activity

Targets (2):
- GSTO1 (glutathione S-transferase omega 1)
- NFE2L2 (NFE2 like bZIP transcription factor 2): Ratio Potency (uM) 9.23035 uM; Potency 19.3312 uM

Compound: Metrifonate
